NPTN (Homo sapiens): relations recorded in MSigDB transcription factor motif sets

NPTN has its expression controlled by ARNT; CEBPA; GTF2A1; GTF2A2; JUN; MYC; SP1; SPI1.